# Regulatory B(Breg) cell, Malignant pleural effusion

Organism: Homo sapiens
Source: CellMarker 2.0
Tissue: Malignant pleural effusion
Condition: normal

Marker genes (2):
- CD24 (CD24 molecule): experiment (PMID 34795282)
- CD27 (CD27 molecule): experiment (PMID 34795282)

Cell Ontology: CL:0000969
Papers: Single-cell analysis of diverse immune phenotypes in malignant pleural effusion. Nature communications 2021 (PMID 34795282)
